# positive regulation of termination of RNA polymerase II transcription, poly(A)-coupled

Organism: Canis lupus familiaris
Source: Gene Ontology annotations
Aspect: biological process
Evidence codes: IBA biological aspect of ancestor; IEA electronic annotation

Any process that activates or increases the frequency, rate or extent of termination of RNA polymerase II transcription, poly(A)-coupled.

Genes annotated directly (2):
- PPP1R10 (protein phosphatase 1 regulatory subunit 10): involved in, IEA
- SETX (senataxin): involved in, IEA

Genes annotated directly: involved in, IBA (4):
- A0A8I3QRP8
- A0A8I3MLK6
- LOC100684762 (proline-rich protein 3-like)
- LOC488909 (proline-rich protein 3-like)

Identifier: GO:2000806
Parent terms: is a positive regulation of termination of RNA polymerase II transcription; is a regulation of termination of RNA polymerase II transcription, poly(A)-coupled
Regulates: positively regulates termination of RNA polymerase II transcription, poly(A)-coupled
